# SCRIPTAID

Organism: Homo sapiens
Source: Probes & Drugs

Targets (17):
- ALDH1A1 (aldehyde dehydrogenase 1 family member A1): biochemical pActivity 4.4
- HDAC1 (histone deacetylase 1): inhibitor; biochemical pActivity 8.82; cellular pActivity 5.76
- HDAC10 (histone deacetylase 10): biochemical pActivity 6.52
- HDAC11 (histone deacetylase 11): biochemical pActivity 5.28; cellular pActivity 6.44
- HDAC2 (histone deacetylase 2): inhibitor; biochemical pActivity 8.66
- HDAC3 (histone deacetylase 3): inhibitor; biochemical pActivity 8.39
- HDAC4 (histone deacetylase 4): inhibitor; biochemical pActivity 5.12
- HDAC5 (histone deacetylase 5): inhibitor; biochemical pActivity 6.0
- HDAC6 (histone deacetylase 6): inhibitor; biochemical pActivity 9.6; cellular pActivity 7.92
- HDAC7 (histone deacetylase 7): inhibitor; biochemical pActivity 5.65
- HDAC8 (histone deacetylase 8): inhibitor; biochemical pActivity 6.98; cellular pActivity 5.82
- HDAC9 (histone deacetylase 9): inhibitor; biochemical pActivity 5.1
- KMT2A (lysine methyltransferase 2A): biochemical pActivity 6.0
- LTA4H (leukotriene A4 hydrolase): biochemical pActivity 5.36
- MEN1 (menin 1): biochemical pActivity 6.0
- NCOR2 (nuclear receptor corepressor 2): biochemical pActivity 8.17; cellular pActivity 6.43
- RORC (RAR related orphan receptor C): biochemical pActivity 5.8
